Gene list: Cutis Laxa
Species: Homo sapiens
Database: Harmonizome dataset DisGeNET Gene-Disease Associations
Description: A skin disease characterized by skin that is loose, hanging, wrinkled and lacking in elasticity; it can also affect connective tissue in other parts of the body, including the heart, blood vessels, joints, intestines and lungs. (Human Disease Ontology, DOID_3144)
Link: https://www.disgenet.org/browser/0/1/0/C1854061
Set type: disease
Association: gene-disease associations curated from genetic association studies
Measurement: genetic association by data aggregation from genome-wide association and other genetic association studies

Genes (93):
- ABCC6 (ATP binding cassette subfamily C member 6)
- ACP3 (acid phosphatase 3)
- ALDH18A1 (aldehyde dehydrogenase 18 family member A1)
- AMD1 (adenosylmethionine decarboxylase 1)
- ANOS1 (anosmin 1)
- APOC3 (apolipoprotein C3)
- ASAP1 (ArfGAP with SH3 domain, ankyrin repeat and PH domain 1)
- ASAP2 (ArfGAP with SH3 domain, ankyrin repeat and PH domain 2)
- ATOX1 (antioxidant 1 copper chaperone)
- ATP6AP1 (ATPase H+ transporting accessory protein 1)
- ATP6V0A2 (ATPase H+ transporting V0 subunit a2)
- ATP6V0A4 (ATPase H+ transporting V0 subunit a4)
- ATP6V0D2 (ATPase H+ transporting V0 subunit d2)
- ATP6V1A (ATPase H+ transporting V1 subunit A)
- ATP6V1E1 (ATPase H+ transporting V1 subunit E1)
- ATP7A (ATPase copper transporting alpha)
- B3GALT6 (beta-1,3-galactosyltransferase 6)
- B3GAT3 (beta-1,3-glucuronyltransferase 3)
- B4GALT7 (beta-1,4-galactosyltransferase 7)
- BCL11B (BCL11 transcription factor B)
- CAT (catalase)
- CD96 (CD96 molecule)
- CHST3 (carbohydrate sulfotransferase 3)
- COL5A1 (collagen type V alpha 1 chain)
- COX8A (cytochrome c oxidase subunit 8A)
- CPAP (centrosome assembly and centriole elongation protein)
- DCN (decorin)
- DESI1 (desumoylating isopeptidase 1)
- ECHS1 (enoyl-CoA hydratase, short chain 1)
- EFEMP2 (EGF-like fibulin extracellular matrix protein 2)
- EGF (epidermal growth factor)
- ELN (elastin)
- EPHA3 (EPH receptor A3)
- EZH2 (enhancer of zeste 2 polycomb repressive complex 2 subunit)
- FAM120AOS (family with sequence similarity 120 member A opposite strand)
- FBLN5 (fibulin 5)
- FBN1 (fibrillin 1)
- FBN2 (fibrillin 2)
- FGF2 (fibroblast growth factor 2)
- FOS (Fos proto-oncogene, AP-1 transcription factor subunit)
- GGCX (gamma-glutamyl carboxylase)
- GORAB (golgin, RAB6 interacting)
- GSN (gelsolin)
- HRAS (HRas proto-oncogene, GTPase)
- HSPA5 (heat shock protein family A (Hsp70) member 5)
- IFT43 (intraflagellar transport 43)
- KMT2D (lysine methyltransferase 2D)
- LOX (lysyl oxidase)
- LOXL1 (lysyl oxidase like 1)
- LTBP4 (latent transforming growth factor beta binding protein 4)
- MAN1B1 (mannosidase alpha class 1B member 1)
- MBD5 (methyl-CpG binding domain protein 5)
- MEGF8 (multiple EGF like domains 8)
- MKKS (MKKS centrosomal shuttling protein)
- MLXIPL (MLX interacting protein like)
- MMP1 (matrix metallopeptidase 1)
- MMP12 (matrix metallopeptidase 12)
- MMP14 (matrix metallopeptidase 14)
- MMP2 (matrix metallopeptidase 2)
- MMP3 (matrix metallopeptidase 3)
- MMP9 (matrix metallopeptidase 9)
- MMRN1 (multimerin 1)
- MRPS30 (mitochondrial ribosomal protein S30)
- MTPAP (mitochondrial poly(A) polymerase)
- MUS81 (MUS81 structure-specific endonuclease subunit)
- NAA10 (N-alpha-acetyltransferase 10, NatA catalytic subunit)
- NBAS (NBAS subunit of NRZ tethering complex)
- NOS3 (nitric oxide synthase 3)
- OSMR (oncostatin M receptor)
- PAPOLA (poly(A) polymerase alpha)
- PDAP1 (PDGFA associated protein 1)
- PGK1 (phosphoglycerate kinase 1)
- PLCG2 (phospholipase C gamma 2)
- PMM2 (phosphomannomutase 2)
- POMC (proopiomelanocortin)
- POSTN (periostin)
- PTDSS1 (phosphatidylserine synthase 1)
- PYCR1 (pyrroline-5-carboxylate reductase 1)
- RBM19 (RNA binding motif protein 19)
- REG3A (regenerating family member 3 alpha)
- RPS6KA3 (ribosomal protein S6 kinase A3)
- SELPLG (selectin P ligand)
- SERPINA1 (serpin family A member 1)
- SLC2A10 (solute carrier family 2 member 10)
- SLC35G1 (solute carrier family 35 member G1)
- SLC7A7 (solute carrier family 7 member 7)
- SLURP1 (secreted LY6/PLAUR domain containing 1)
- SRD5A3 (steroid 5 alpha-reductase 3)
- TGFB1 (transforming growth factor beta 1)
- TGFB2 (transforming growth factor beta 2)
- TUSC2 (tumor suppressor 2, mitochondrial calcium regulator)
- WDR19 (WD repeat domain 19)
- WDR35 (WD repeat domain 35)
